Organism: Homo sapiens
Source: miEAA, GO Annotations indirect mature

microRNAs (8):
- hsa-miR-1-3p
- hsa-miR-124-3p
- hsa-miR-17-5p
- hsa-miR-183-5p
- hsa-miR-19b-3p
- hsa-miR-331-3p
- hsa-miR-615-3p
- hsa-miR-92a-3p

microRNA set: regulation of bone development (GO:1903010)
